Kleefstra syndrome
Rattus norvegicus, Alliance of Genome Resources disease annotations

A syndrome that is characterized by developmental delay and intellectual disability, severely limited or absent speech, and weak muscle tone.

Identifier: DOID:0080597
Parent terms: is a intellectual disability; is a congenital heart disease; is a syndrome; is a Craniofacial Abnormalities
Child terms with annotated genes: Kleefstra syndrome 1 (2); Kleefstra syndrome 2 (1)
Evidence codes: IEA electronic annotation

Associated genes (1):
- Ehmt1 (euchromatic histone lysine methyltransferase 1): implicated via orthology, IEA based on EHMT1 (Hsa)

Further genes annotated to more specific terms (2):
Ehmt2 Kmt2c
